Organism: Homo sapiens
Source: miEAA, miRPathDB GO Biological process mature

microRNAs (17):
hsa-let-7b-5p, hsa-miR-222-3p, hsa-miR-324-3p, hsa-miR-324-5p, hsa-miR-186-5p, hsa-miR-193b-3p, hsa-miR-199a-5p, hsa-miR-16-5p, hsa-miR-215-5p, hsa-miR-221-3p, hsa-miR-1296-5p, hsa-miR-212-3p, hsa-miR-34a-5p, hsa-miR-92a-3p, hsa-miR-615-3p, hsa-miR-149-5p, hsa-miR-183-5p

microRNA set: spindle organization
